# ANHX (anomalous homeobox)

Organism: Homo sapiens
Source: ChEA3 tissue library, pancreas
Content: genes co-expressed with the factor in samples of this tissue

Co-expressed genes (300):
USP17L9P, DUX4L16, FAM90A12, MTCO1P1, DUX4L19, DUX4L26, LRRTM4, RIMBP3, DUX4L18, DUX4L46, KNCN, GRAMD4P1, GOLGA8DP, FAM90A24, CICP19, FYB2, RP11-69H7.2, PATE2, PPP1R26P5, RP11-358N4.3, DUX4L17, RILPL2, GPR31, RP11-583F24.4, AC009299.4,
AC005034.2, CLEC18C, NOBOX, DRD5P2, RP11-56P9.10, BCRP2, ELOA2, REXO1L2P, AC008132.13, FOXN4, AQP7, RP11-564C4.4, SUCLG2P4, BBS5, C1QTNF9, DNM1P34, C12orf60, LELP1, CLEC18A, SPDYE15, SPPL2C, KRT3, MED9, RP11-775L16.1, ADAM6,
ADH4, CAPS2, ACTL7B, RP11-10O17.1, CLEC4E, LPAL2, RP11-19P22.7, KIR3DX1, ACSM5P1, LRTM2, FAM90A10, C4BPB, PRM2, RP11-24M17.5, SPATA31D4, SLC38A9, POTEB3, GADL1, FOXN1, TSSC2, ABHD17AP7, KRT71, LINC02898, RP11-546B8.6, SAPCD2P4,
TBC1D29P, RP11-427G18.1, OTOG, OR11A1, KLF8, ZAN, SLC14A2, BX004987.1, NOS2P1, CT476828.20, GTF2IP13, SLC22A2, STARP1, CABP1, CES3, MS4A4E, KLK3, WDR89, AMDHD1, BSNDP4, DNAH11, DNM1P51, RP3-359N14.1, TTC7B, SIRPB1,
SLC22A20P, FAM197Y8, DLGAP2, MZB1, AZGP1P1, TTC34, FAM90A23, PLA2G2F, OTOF, RP11-74M13.4, MYOD1, RP11-395L14.13, ANKLE1, PATE4, RP11-554D14.1, PABPC1P8, ZNF200, GDF2, RP11-548K12.13, PPP1R26P3, RP5-1000K24.2, MFRP, CSPG4P4Y, SPATA31E2P, SAPCD2P1,
HTR3D, GARIN3, MRGPRX4, SLC25A40, DUX4, CECR7, REXO1L1P, TLX2, SHANK1, USP17L2, ANKRD20A19P, CDH8, ST6GALNAC2P1, RP11-766F14.2, RP5-1063M23.3, DUX4L25, ACSM2A, CICP11, NPAP1P6, CHP2, SPAG11A, SLC7A15P, SHC4, OPN4, RP11-726G1.1,
CFAP92, GARRE1, RP11-402K9.1, MOXD2P, RP11-192H23.4, ZIC4, GS1-388B5.6, OR4B1, LIM2, LPO, FAM231A, RP5-947P14.2, FAM8A2P, METTL21A, CYB5R5, ROCK1P1, MS4A6A, LILRB5, LYZL6, ZNF470, ERVW-1, RP11-12A20.6, EPS15P1, MYO5BP3, AC007322.7,
CHAT, GOSR1, MRPS5, NANOS2, DYNAP, HLA-L, GU182352.1, SLC2A5, CCDC27, DMRTB1, NTRK3, CYB5R4, POM121L12, CNN2P7, FAM182B, KCNB1, RP11-347H15.6, RP11-395C17.1, ZNF705G, CCDC125, ALG11, KIAA2012, RP11-822E23.5, ZNF562, MCF2L2,
STK33, AC010141.6, CICP26, MYORG, LMAN1L, TPCN2, SPATA31C1, POU2AF1, LECT2, ADGRF5P1, MYO18B, RP11-308D16.2, MTO1, BCRP3, ACOT11, SPATA31D5P, TPH2, APOL4, GPR139, OR2H1, MYO15A, CDC27P3, RP11-794P6.2, FP325317.1, CICP13,
NEGR1, TSPY3, ARL17A, ADAMTS7P1, C15orf40, PPY2P, KLRD1, ST8SIA1, BPIFB6, NPAP1P4, AIRE, DUX4L33, TOR1AIP2, AC008072.1, FEM1AP3, ABCD1P2, AL023806.1, ABCG4, SPATA31A7, RGR, KYNU, IGHV3-75, WTIP, INO80C, SLC35G4,
ELL2P2, RP11-432M8.5, USP17L23, SMAD2, AF238378.7, CKBP1, BCAP31P2, MTCO3P39, CMSS1, TUBB1P2, ACBD7, GRIN2B, DUX4L8, SLC22A12, DNAAF4, RP11-813B8.1, HTRA4, RP11-104C4.2, AKR1B15, FGF13, KLHL33, CICP4, KCNE1, GAS2L1P1, HHLA2,
SLC20A1P3, IL6RP1, CDH16, SLC24A4, HCG4P8, RP11-232A1.2, SLCO1A2, IFNL4, REXO1L3P, KHDC1, CLXN, IGFL4, AGBL1, CSPG4P10, FOXI2, SYNPO2L, DNAJB8, ZNF670-ZNF695, FAM27E3, CICP8, KRT28, FRMD1, RP11-1023L17.2, USP17L7, RP11-347H15.1
